Transcription factor: NGG1 (histone acetyltransferase NGG1)
Species: Saccharomyces cerevisiae
Database: TFLink, small- and large-scale evidence

Targets (55):
- SMB1 (mRNA splicing protein SMB1)
- SMC1 (cohesin subunit SMC1)
- OMS1 (putative RNA methyltransferase)
- MAL33 (transcription factor MAL33)
- MIX17 (Mix17p)
- GCV2 (glycine decarboxylase subunit P)
- VHR1 (Vhr1p)
- HMO1 (Hmo1p)
- ASP3-3 (asparaginase ASP3-3)
- TMC1 (Tmc1p)
- LSM1 (Lsm1p)
- ASP3-2 (asparaginase ASP3-2)
- SWE1 (tyrosine protein kinase SWE1)
- KIN82 (putative serine/threonine protein kinase KIN82)
- PCA1 (cation-transporting P-type ATPase PCA1)
- KCC4 (serine/threonine protein kinase)
- GRE2 (methylglyoxal reductase (NADPH-dependent) GRE2)
- MUM3 (Mum3p)
- AIM22 (putative lipoate--protein ligase)
- FAR1 (cyclin-dependent protein serine/threonine kinase inhibiting protein FAR1)
- ATF2 (alcohol O-acetyltransferase)
- MCR1 (cytochrome-b5 reductase)
- AIM11 (Aim11p)
- ABF2 (DNA-binding protein ABF2)
- ATP7 (F1F0 ATP synthase subunit d)
- PHO89 (Pho89p)
- ZRT1 (high-affinity Zn(2+) transporter ZRT1)
- MBF1 (multiprotein-bridging factor 1)
- HXT14 (Hxt14p)
- ICT1 (lysophosphatidic acid acyltransferase ICT1)
- HXT9 (hexose transporter HXT9)
- MDM10 (Mdm10p)
- ASP3-4 (asparaginase ASP3-4)
- ERO1 (ER oxidoreductin)
- GND2 (phosphogluconate dehydrogenase (decarboxylating) GND2)
- PAN2 (poly(A)-specific ribonuclease)
- ASP3-1 (asparaginase ASP3-1)
- RIX7 (putative AAA family ATPase RIX7)
- PHO81 (Pho81p)
- HHF1 (histone H4)
- UBC6 (E2 ubiquitin-conjugating protein UBC6)
- GPX2 (glutathione peroxidase GPX2)
- GOS1 (Gos1p)
- ADD66 (Add66p)
- PRE5 (proteasome core particle subunit alpha 6)
- NET1 (Net1p)
- ACF2 (endo-1,3(4)-beta-glucanase)
- RDI1 (Rdi1p)
- SDC25 (pseudo)
- PHO11 (acid phosphatase PHO11)
- SWI1 (Swi1p)
- HHT1 (histone H3)
- RCF2 (Rcf2p)
- DCG1 (Dcg1p)
- PHO5 (acid phosphatase PHO5)
